multiple epiphyseal dysplasia 4
Drosophila melanogaster, Alliance of Genome Resources disease annotations

A multiple epiphyseal dysplasia that has material basis in homozygous mutation in the SLC26A2 gene on chromosome 5q32.

Identifier: DOID:0070300
Synonyms: autosomal recessive multiple epiphyseal dysplasia; EDM4; MED4; MULTIPLE EPIPHYSEAL DYSPLASIA TYPE 4; multiple epiphyseal dysplasia with bilateral patellae; multiple epiphyseal dysplasia with bilayered patellae
Parent terms: is a autosomal recessive disease; is a multiple epiphyseal dysplasia
Evidence codes: IEA electronic annotation

Associated genes (1):
- Prestin (prestin): implicated via orthology, IEA based on SLC26A2 (Hsa)
